Set: microphthalmia
Species: Homo sapiens
Database: Harmonizome dataset DISEASES Text-mining Gene-Disease Association Evidence Scores
Set type: disease
Association: gene-disease associations from automated text-mining of biomedical literature
Measurement: association by text-mining

Genes (307):
MITF VSX2 HCCS TYR MFRP OTX2 PAX6 FOXE3 MLANA STRA6 SOX2 GDF6 TYRP1 BCOR SMOC1 TFEB TFEC ALDH1A3 PIAS3 TFE3 PITX3 CRYAA RAX ARHGAP6 GOLPH3
DCT SNX3 SIX6 SIX3 RAB3GAP1 BMP4 MAB21L2 DMBX1 MNX1 CRYBA4 PMEL GJA8 SOX10 VAX1 IKBKG SHH TMEM114 GJA1 NHS COX7B VAX2 KARS1 PAX3 GCNT2 GDF3
ATOH7 TMX3 PTER CCDC102B ARL6IP1 ALX1 NR2E1 FOXI2 ZIC2 PAX2 RAB17 PITX2 NFATC1 STAU2 PAPOLB PGAP1 CTSK FIGNL1 OR1E1 ALX4 ISOC1 C12orf57 SLC7A4 FREM1 FREM2
TMEM98 HINT1 FNBP4 DSEL NECTIN1 MEIS2 CTDP1 KITLG RAB3GAP2 SALL1 CLCN7 ABCB6 EXOC6 SNX6 EYA3 OSCAR SPI1 OTX1 ADH5 SRY EAPP TPSAB1 CAPN15 TFAP2E CRYGS
FRAS1 BFSP2 CHRD CYP26C1 AMELX TBX5 OSTM1 GINS4 PCGF1 NDST2 RALGAPA1 ACP3 KLF13 RAI2 YIPF4 CSF1R TSPAN16 NANOS3 POLA1 CAPN7 ERCC6 HMX1 TBX2 PTCH2 FOXC1
HS6ST2 CRB1 CADM1 TFAP2A WIPI1 RAB32 GJA3 CDH19 BCORL1 MAF EVI2B TBCE CREB1 ALX3 PORCN MAS1 MC1R ACP5 PAICS MIP SOX11 TGIF1 CYP1B1 FGF8 MSX1
GPNMB WFDC1 BMP7 HS6ST1 OPRK1 RHO SNAI2 FOXD3 TMEM216 KDM2B EYA2 STAU1 CHRNG BEST1 NPAS3 PRRX1 B3GLCT RALBP1 KIT EMX1 LGR4 RNF2 FOSL2 USF2 SALL2
PRCC FOXL2 FKTN RP2 EBP HMGB3 FOXC2 LHX2 PDE6A DLX1 DICER1 FOS CALD1 STAT3 PROX1 COX10 EIF4B PDE6D BEST2 FZD8 HMX2 APPL1 RAB38 CDKN1C NDST1
MSX2 AKAP17A CRYBA1 CENPC FGF1 PCDH19 NR2F1 ID2 CDON MCM6 LIM2 SYP ENO2 TENM1 VRK1 MELK KERA HIRA PQBP1 DVL3 ENTPD2 INPP5A GLB1 POU4F2 EMX2
CRX CHRND ZEB2 HOXA13 HRAS RRAS NOTCH1 NNAT POU3F2 KRT12 CRYGC CD68 ZFYVE9 WNT7B RARB ARL6 RBFOX1 GAS1 CRYBB1 ARHGAP18 HSF1 ADCY10 GJD2 NOTCH2 NOTCH2NLA
E2F4 NECTIN2 ZFX NFAT5 AXL MBTPS2 LMX1A ERCC5 LGALS4 RERE STARD13 CLCA4 CDH2 RPE65 DYNC1I2 STOM CD34 NOG NGDN DLG3 EWSR1 HSH2D ASPSCR1 MAPK14 EPHA3
SOX1 RD3 EN2 UBR1 CDH1 NR2F2 CLCN4 DLX5 VHL HESX1 DGUOK POMC SIX4 CLCA2 FRS2 H2AC7 H2AC14 H2AZ2 H2AB2 MACROH2A2 H2AB1 H2AC12 H2AJ CRYBB2 NAA10
H2AC17 CYS1 XPNPEP1 ARHGAP1 H2AC4 H2AC8 EYA1
